infantile onset multisystem autoimmune disease 3
Mus musculus, Alliance of Genome Resources disease annotations

An infantile onset multisystem autoimmune disease characterized by the onset of various systemic autoimmune manifestations in the first months or years of life that has material basis in homozygous mutation in the CBLB gene on chromosome 3q13.

Identifier: DOID:0061162
Synonyms: ADMIO3; CBLB deficiency
Parent terms: is a autosomal recessive disease; is a infantile onset multisystem autoimmune disease
Evidence codes: IEA electronic annotation

Associated genes (1):
- Cblb (Cbl proto-oncogene b): implicated via orthology, IEA based on CBLB (Hsa)
